Organism: Schizosaccharomyces pombe
Source: PomBase single-locus phenotype annotations

Genes whose perturbation gives this phenotype (16):
- abc3 (multi drug resistance-associated protein abc3): abc3-P151A,C152A (amino_acid_mutation, Not assayed or wild type, microscopy) PMID:28193844
- fab1 (1-phosphatidylinositol-3-phosphate 5-kinase Fab1): fab1delta (deletion, microscopy) PMID:25378562; fab1delta (deletion, microscopy) PMID:17951524
- gga21 (adaptin family protein): gga21delta (deletion, microscopy) PMID:31341193
- gtr1 (Gtr1/RagA G protein Gtr1): gtr1delta (deletion, microscopy) PMID:29199950
- gtr2 (RagC/D GTPase Gtr2): gtr2delta (deletion, microscopy) PMID:29199950
- hfl1 (transporter Hfl1): hfl1delta386-409 (partial_amino_acid_deletion, Not assayed or wild type, microscopy) PMID:30451685; hfl1-1-317 (partial_amino_acid_deletion, Not assayed or wild type, microscopy) PMID:30451685; hfl1-1-410 (partial_amino_acid_deletion, Not assayed or wild type, microscopy) PMID:30451685; 7 more
- iml1 (GATOR1-SEACIT GTPase activating complex subunit Iml1): iml1delta (deletion, microscopy) PMID:29199950
- lam1 (Ragulator-Rag complex subunit Lam1): lam1delta (deletion, microscopy) PMID:29199950
- lam2 (guanyl-nucleotide exchange factor Lam2): lam2delta (deletion, microscopy) PMID:29199950
- lam3 (Ragulator complex subunit Lam3): lam3delta (deletion, microscopy) PMID:29199950
- lam4 (Ragulator-Rag complex subunit Lam4): lam4delta (deletion, microscopy) PMID:29199950
- mip1 (WD repeat-containing protein): mip1-R358A (amino_acid_mutation, Not assayed or wild type, microscopy) PMID:34499159; mip1-R504A (amino_acid_mutation, Not assayed or wild type, microscopy) PMID:34499159; mip1-Y533A (amino_acid_mutation, Not assayed or wild type, microscopy) PMID:34499159
- npr2 (Npr2/3 complex subunit Npr2): npr2delta (deletion, microscopy) PMID:29199950
- npr3 (Npr2/3 complex subunit Npr3): npr3delta (deletion, microscopy) PMID:29199950
- pib2 (zf-FYVE type zinc finger protein and glutamine sensor Pib2): pib2deltatail (partial_amino_acid_deletion, Not assayed or wild type, microscopy) PMID:39010328
- sea3 (SEA complex subunit Sea3): sea3delta (deletion, microscopy) PMID:33534698

Phenotype: normal protein localization to vacuolar membrane
A cell phenotype observed in the vegetative growth phase of the life cycle in which the localization of a protein to the vacuolar membrane is normal (i.e. indistinguishable from wild type).
Identifier: FYPO:0004248
Synonyms: normal protein localisation to vacuolar membrane; normal protein localization in vacuolar membrane; normal protein localization to vacuolar membrane during vegetative growth; normal protein localization to vacuole membrane
Parent terms: is a normal protein localization to vacuole
